GO term: riboflavin reductase (NADPH) activity
Species: Saccharomyces cerevisiae S288C
Database: Gene Ontology annotations
Description: Catalysis of the reaction: reduced riboflavin + NADP+ = riboflavin + NADPH + 2 H+.
Identifier: GO:0042602
Synonyms: NADPH-riboflavin oxidoreductase activity
Parent terms: is a riboflavin reductase [NAD(P)H] activity
Aspect: molecular function
Evidence codes: IBA biological aspect of ancestor; IDA direct assay

Genes annotated directly (1):
- ARO2 (bifunctional chorismate synthase/riboflavin reductase): enables, IDA PMID:8971708; IBA
